Set: PMC9445361-Table_4.xlsx-TP53-P53_pathway_TP53
Species: Homo sapiens
Database: Harmonizome dataset Rummagene Transcription Factor Associations 2026
Study: PMC9445361
Set type: transcription factor
Association: gene-transcription factor associations from automated text-mining of biomedical literature
Measurement: association by text-mining

Genes (199):
ZMAT3, CEBPA, GLS2, PTPRE, VAMP8, SDC1, INHBB, ITGB4, PLK3, DEF6, IRAK1, HDAC3, BTG1, RAD9A, HSPA4L, CDK5R1, CDKN2A, XPC, NOTCH1, FBXW7, MKNK2, ABHD4, GPX2, RPS12, LIF,
PLK2, SP1, PCNA, TNNI1, NOL8, SERPINB5, VDR, S100A4, H2AJ, RPL18, DDIT3, H1-2, TSPYL2, MDM2, ABCC5, RALGDS, TRIAP1, PDGFA, SLC7A11, CTSD, RPL36, TPD52L1, RXRA, CDKN2B, EI24,
FOXO3, KRT17, VWA5A, CCP110, EPHA2, HINT1, SESN1, EPS8L2, TP53, NINJ1, PRKAB1, PPP1R15A, IP6K2, RGS16, RCHY1, KIF13B, CD82, ISCU, PLXNB2, SPHK1, TPRKB, IL1A, MAPKAPK3, ATF3, TM4SF1,
ALOX15B, NHLH2, DNTTIP2, TAP1, CSRNP2, OSGIN1, PHLDA3, UPP1, IER5, NDRG1, HMOX1, H2AC25, IER3, RETSAT, PROCR, SLC3A2, TRAFD1, NUPR1, MXD1, TM7SF3, RACK1, IFI30, RAB40C, DGKA, ZNF365,
BAX, WRAP73, FDXR, KLK8, ADA, ST14, STOM, BTG2, CCNK, SEC61A1, CDKN1A, CTSF, ANKRA2, PIDD1, FGF13, HEXIM1, ZBTB16, BMP2, DCXR, CLCA2, ACVR1B, CDKN2AIP, IRAG2, STEAP3, APP,
PPM1D, CCND3, APAF1, FAM162A, TSC22D1, GADD45A, CCNG1, TCN2, F2R, SAT1, CGRRF1, EPHX1, GM2A, PITPNC1, TOB1, FUCA1, SLC19A2, RPS27L, SLC35D1, MXD4, RB1, TGFB1, FOS, ELP1, PMM1,
SOCS1, JUN, ZFP36L1, SFN, DDIT4, SERTAD3, RRP8, KLF4, BLCAP, DDB2, AEN, COQ8A, RRAD, CD81, TP63, TCHH, POM121, WWP1, DRAM1, CASP1, S100A10, CDH13, RNF19B, PRMT2, RAP2B,
HBEGF, TRIB3, JAG2, AK1, TAX1BP3, FAS, LDHB, BAIAP2, TRAF4, TXNIP, ERCC5, RAD51C, POLH, NUDT15, TNFSF9, ABAT, CYFIP2, BAK1, RHBDF2, PERP, TGFA, PTPN14, CCND2, HRAS
